Organism: Homo sapiens
Source: miEAA, GO Annotations indirect mature

microRNAs (326):
hsa-miR-6829-3p hsa-miR-5196-5p hsa-miR-1304-3p hsa-miR-3155a hsa-miR-4295 hsa-miR-6746-5p hsa-miR-196b-5p hsa-miR-548ah-5p hsa-miR-4741 hsa-miR-6827-3p hsa-miR-668-3p hsa-miR-1200 hsa-miR-1307-3p hsa-miR-4750-3p hsa-miR-637 hsa-miR-1224-3p hsa-miR-548ae-3p hsa-miR-6758-5p hsa-miR-1976 hsa-miR-4533 hsa-miR-6894-5p hsa-miR-513a-5p hsa-miR-4768-3p hsa-miR-1268b hsa-miR-3616-5p
hsa-miR-507 hsa-miR-23b-5p hsa-miR-6855-5p hsa-miR-151b hsa-miR-6810-5p hsa-miR-129-5p hsa-miR-548ba hsa-miR-7111-3p hsa-miR-548x-3p hsa-miR-193b-5p hsa-miR-6845-3p hsa-miR-329-3p hsa-miR-4713-5p hsa-miR-526b-3p hsa-miR-3170 hsa-miR-24-3p hsa-miR-320a-3p hsa-miR-17-5p hsa-miR-23a-5p hsa-miR-3614-3p hsa-miR-544b hsa-miR-6883-3p hsa-miR-3609 hsa-miR-497-5p hsa-miR-561-5p
hsa-miR-4710 hsa-miR-5003-5p hsa-miR-451a hsa-miR-6791-3p hsa-miR-6849-3p hsa-miR-493-3p hsa-miR-4700-5p hsa-miR-557 hsa-miR-19b-3p hsa-miR-8080 hsa-miR-4667-3p hsa-miR-1260b hsa-let-7b-5p hsa-miR-6852-5p hsa-miR-550a-3p hsa-miR-3936 hsa-miR-26a-1-3p hsa-miR-9-3p hsa-miR-4786-3p hsa-miR-1343-3p hsa-miR-3646 hsa-miR-4795-5p hsa-miR-197-3p hsa-miR-3161 hsa-miR-548ac
hsa-miR-4476 hsa-miR-122-5p hsa-miR-18b-3p hsa-miR-106b-5p hsa-miR-7977 hsa-miR-8086 hsa-miR-4301 hsa-miR-7973 hsa-miR-4689 hsa-miR-130b-3p hsa-miR-6771-5p hsa-miR-499a-3p hsa-miR-5571-5p hsa-miR-424-5p hsa-miR-181b-2-3p hsa-miR-499b-3p hsa-miR-4692 hsa-miR-6853-5p hsa-miR-143-5p hsa-miR-3133 hsa-miR-1260a hsa-miR-514a-3p hsa-miR-548bb-3p hsa-miR-3682-5p hsa-miR-4708-5p
hsa-miR-214-3p hsa-miR-449b-3p hsa-miR-192-3p hsa-miR-4469 hsa-miR-548aq-3p hsa-miR-4252 hsa-miR-20a-5p hsa-miR-371b-3p hsa-miR-142-5p hsa-miR-514b-3p hsa-miR-20b-5p hsa-miR-4253 hsa-miR-4297 hsa-miR-4438 hsa-miR-4761-3p hsa-miR-4793-3p hsa-miR-769-5p hsa-miR-4261 hsa-miR-130a-3p hsa-miR-6846-3p hsa-miR-26b-5p hsa-miR-92b-3p hsa-miR-1255b-5p hsa-miR-4772-3p hsa-miR-6808-3p
hsa-miR-6720-5p hsa-miR-151a-5p hsa-miR-196a-5p hsa-miR-504-3p hsa-miR-519b-3p hsa-miR-181b-3p hsa-miR-548z hsa-miR-1244 hsa-miR-26a-2-3p hsa-miR-34a-5p hsa-miR-615-3p hsa-miR-4284 hsa-miR-4324 hsa-miR-30a-5p hsa-miR-4639-3p hsa-miR-584-5p hsa-miR-599 hsa-miR-2110 hsa-miR-518a-5p hsa-miR-4279 hsa-miR-6856-5p hsa-miR-3652 hsa-miR-22-3p hsa-miR-186-5p hsa-miR-1252-3p
hsa-miR-93-5p hsa-miR-939-3p hsa-miR-450a-2-3p hsa-miR-218-5p hsa-miR-3150a-3p hsa-miR-4430 hsa-miR-570-5p hsa-miR-137-3p hsa-miR-629-3p hsa-miR-548ai hsa-miR-335-5p hsa-miR-16-5p hsa-miR-554 hsa-miR-4756-3p hsa-miR-143-3p hsa-miR-1-3p hsa-miR-216b-5p hsa-miR-6862-5p hsa-miR-5590-3p hsa-miR-4784 hsa-miR-2116-3p hsa-miR-487a-3p hsa-miR-6763-5p hsa-miR-6786-3p hsa-miR-3157-5p
hsa-miR-5000-5p hsa-miR-4685-3p hsa-miR-4684-3p hsa-miR-6817-3p hsa-miR-6512-3p hsa-miR-1910-3p hsa-miR-6813-5p hsa-miR-585-3p hsa-miR-2114-5p hsa-miR-5693 hsa-miR-548am-3p hsa-miR-766-3p hsa-miR-7155-5p hsa-miR-6792-3p hsa-miR-4514 hsa-miR-6859-3p hsa-miR-1229-3p hsa-miR-6828-5p hsa-miR-6511a-5p hsa-miR-4433a-3p hsa-let-7i-5p hsa-miR-199a-3p hsa-miR-15a-5p hsa-miR-3150b-3p hsa-miR-6838-5p
hsa-miR-6888-5p hsa-miR-6783-5p hsa-miR-8089 hsa-miR-4480 hsa-miR-4770 hsa-miR-5190 hsa-miR-877-3p hsa-miR-330-5p hsa-miR-548d-3p hsa-miR-185-3p hsa-miR-4299 hsa-miR-5581-5p hsa-miR-1303 hsa-miR-4691-5p hsa-miR-6890-3p hsa-miR-7113-3p hsa-miR-6830-5p hsa-miR-6858-5p hsa-miR-1252-5p hsa-miR-6869-5p hsa-miR-6134 hsa-miR-4256 hsa-miR-3529-3p hsa-miR-4420 hsa-miR-33a-5p
hsa-miR-340-3p hsa-miR-5698 hsa-miR-4725-3p hsa-miR-6780b-5p hsa-miR-494-3p hsa-miR-342-3p hsa-miR-4747-5p hsa-miR-127-5p hsa-miR-484 hsa-miR-1264 hsa-miR-4703-3p hsa-miR-4286 hsa-miR-26a-5p hsa-miR-7110-3p hsa-miR-2467-3p hsa-miR-6831-5p hsa-miR-326 hsa-miR-3927-3p hsa-miR-6769b-3p hsa-miR-6783-3p hsa-miR-6777-3p hsa-miR-3135b hsa-miR-6876-5p hsa-miR-3919 hsa-miR-33a-3p
hsa-miR-4643 hsa-miR-106a-5p hsa-miR-1294 hsa-miR-548ag hsa-miR-548j-3p hsa-miR-3927-5p hsa-miR-150-5p hsa-miR-6867-3p hsa-miR-4796-3p hsa-miR-4287 hsa-miR-19a-3p hsa-miR-508-5p hsa-miR-3155b hsa-miR-519a-3p hsa-miR-7854-3p hsa-miR-4271 hsa-miR-454-5p hsa-miR-6789-3p hsa-miR-15b-5p hsa-miR-6499-3p hsa-miR-519c-3p hsa-miR-3157-3p hsa-miR-195-5p hsa-miR-454-3p hsa-miR-4723-3p
hsa-miR-298 hsa-miR-6773-3p hsa-miR-4691-3p hsa-miR-548aj-3p hsa-miR-542-3p hsa-miR-6085 hsa-miR-5690 hsa-miR-548ah-3p hsa-miR-301b-3p hsa-miR-532-3p hsa-miR-301a-3p hsa-miR-548aw hsa-miR-154-3p hsa-miR-3605-5p hsa-miR-6741-3p hsa-miR-660-3p hsa-miR-505-5p hsa-miR-603 hsa-miR-6873-3p hsa-miR-8064 hsa-miR-527 hsa-miR-1268a hsa-miR-4675 hsa-miR-6742-3p hsa-miR-378a-3p
hsa-miR-1255a hsa-miR-6857-5p hsa-miR-922 hsa-miR-28-5p hsa-miR-449c-3p hsa-miR-4695-3p hsa-miR-3666 hsa-miR-33b-5p hsa-miR-5588-3p hsa-miR-519d-3p hsa-miR-548h-3p hsa-miR-92a-3p hsa-miR-181a-5p hsa-miR-3183 hsa-miR-573 hsa-miR-7703 hsa-miR-1470 hsa-miR-6088 hsa-miR-498-5p hsa-miR-1827 hsa-miR-4667-5p hsa-miR-132-3p hsa-miR-6734-3p hsa-miR-216b-3p hsa-miR-1292-3p
hsa-miR-4638-5p

microRNA set: steroid hormone mediated signaling pathway (GO:0043401)
